Organism: Homo sapiens
Source: Human Protein Atlas

Genes (12):
UBIAD1, COQ4, PDSS2, COQ8A, COQ2, COQ3, RTN4IP1, COQ5, COQ6, COQ9, COQ7, PDSS1

Gene class: Ubiquinone biosynthesis
